canonical glycolysis
Gallus gallus, Gene Ontology annotations

The glycolytic process that begins with the conversion of glucose to glucose-6-phosphate by glucokinase activity. Glycolytic processes are the chemical reactions and pathways resulting in the breakdown of a carbohydrate into pyruvate, with the concomitant production of a small amount of ATP.

Identifier: GO:0061621
Parent terms: is a glucose catabolic process; is a glycolytic process through glucose-6-phosphate
Aspect: biological process
Evidence codes: IBA biological aspect of ancestor; IEA electronic annotation

Genes annotated directly (7):
- GAPDH (glyceraldehyde-3-phosphate dehydrogenase): involved in, IEA
- PFKL (phosphofructokinase, liver type): involved in, IBA
- PFKM (phosphofructokinase, muscle): involved in, IBA; IEA
- PFKP (phosphofructokinase, platelet): involved in, IBA
- PGAM1 (phosphoglycerate mutase 1): involved in, IBA
- PKLR (pyruvate kinase, liver and RBC): involved in, IEA
- TPI1 (triosephosphate isomerase 1): involved in, IEA
